Set: DHX38
Species: Homo sapiens
Database: Enrichr library BioPlex 2017
Set type: proteins that physically interact with the named protein or belong to its complex
Resource: http://bioplex.hms.harvard.edu/

Genes (11):
AURKC, BTRC, CD2BP2, CDKL5, FAM177A1, IFIT1B, JMJD6, LDLRAD4, NEBL, PPP4R2, SNRNP40
